GO term: regulation of testosterone biosynthetic process
Species: Homo sapiens
Database: Gene Ontology annotations
Description: Any process that modulates the frequency, rate or extent of testosterone biosynthetic process.
Identifier: GO:2000224
Parent terms: is a regulation of ketone biosynthetic process; is a regulation of steroid biosynthetic process
Regulates: regulates testosterone biosynthetic process
Child terms with annotated genes: negative regulation of testosterone biosynthetic process (4)
Aspect: biological process
Evidence codes: IEA electronic annotation; IMP mutant phenotype; ISS sequence or structural similarity

Genes annotated directly (4):
- CREB1 (cAMP responsive element binding protein 1): involved in, IEA
- AKR1C3 (aldo-keto reductase family 1 member C3): involved in, IMP (occurs in zona reticularis of adrenal gland) PMID:19336506
- GPRC6A (G protein-coupled receptor class C group 6 member A): involved in, ISS; IEA
- BGLAP (bone gamma-carboxyglutamate protein): involved in, ISS

Further genes annotated to more specific terms (4):
- WNT4 (Wnt family member 4)
- DKKL1 (dickkopf like acrosomal protein 1)
- FANCD2OS (FANCD2 opposite strand)
- GGCX (gamma-glutamyl carboxylase)
